GO0019985 translesion synthesis
Mus musculus, miEAA, miRWalk GO mature

microRNAs (9):
- mmu-miR-133a-3p
- mmu-miR-340-5p
- mmu-miR-206-3p
- mmu-miR-34b-5p
- mmu-miR-17-5p
- mmu-miR-15a-5p
- mmu-miR-362-5p
- mmu-miR-30e-5p
- mmu-miR-1a-3p
